microRNA set: voltage-gated potassium channel complex
Species: Homo sapiens
Database: miEAA, miRPathDB GO Cellular component mature

microRNAs (5):
hsa-miR-133a-3p, hsa-miR-133b, hsa-miR-507, hsa-miR-557, hsa-miR-6867-5p
